Organism: Homo sapiens
Source: Gene Ontology annotations
Aspect: biological process
Evidence codes: IEA electronic annotation; IMP mutant phenotype

Genes annotated directly (2):
- KLHL18 (kelch like family member 18): involved in, IMP PMID:23213400
- CUL3 (cullin 3): involved in, IMP PMID:23213400

Genes annotated directly: involved in, IEA (4):
CCND1, CCND2, RRM2, RRM2B

Further genes annotated to more specific terms (85):
CCNE1, MAD1L1, NSMCE2, CPAP, TERT, PTENP1-AS, PLK1, CCNB1, CYP1A1, CDK1, FBXO5, EIF4G1, STIL, MIR221, PRAP1, MIR519D, MTBP, MIR515-1, DTL, SMARCD3, SKA1, RDX, DDR2, CDC25C, AIF1,
VPS4B, CCNE2, EGFR, RCC2, ANKRD17, PIM1, ANAPC5, MIR520A, RPTOR, CCND3, SKA3, CDC23, RRM1, SASS6, ADAM17, TGFB1, MIR222, DLGAP5, CDC6, CDC25A, CDC20, ANAPC11, PHOX2B, ANAPC7, KMT2E,
TFDP1, MIR372, MIR208A, ADAMTS1, UBE2E2, UBE2C, PLCB1, DBF4B, CDK10, CDC16, MBLAC1, BRD4, FGF10, BIRC5, MIR495, RB1, MIR520H, LSM10, RAD51B, AKT1, STOX1, KCNA5, RAD51C, MIR214, CDC7,
MAD2L1BP, CDC25B, CDK4, ESPL1, RGCC, DDX3X, CPSF3, MIR29A, RAB11A, LSM11

GO term: positive regulation of mitotic cell cycle phase transition
Any process that activates or increases the frequency, rate or extent of mitotic cell cycle phase transition.
Identifier: GO:1901992
Synonyms: up regulation of mitotic cell cycle phase transition; up-regulation of mitotic cell cycle phase transition; upregulation of mitotic cell cycle phase transition
Parent terms: is a positive regulation of mitotic cell cycle; is a positive regulation of cell cycle phase transition; is a regulation of mitotic cell cycle phase transition
Regulates: positively regulates mitotic cell cycle phase transition
Child terms with annotated genes: positive regulation of G2/M transition of mitotic cell cycle (23); positive regulation of exit from mitosis (3); positive regulation of mitotic metaphase/anaphase transition (18); positive regulation of G1/S transition of mitotic cell cycle (51)
